KLF3 (KLF transcription factor 3)
Homo sapiens, ChEA3, ARCHS4 co-expression library

Content: the 300 genes whose expression follows the factor's most closely across public RNA-seq samples

Co-expressed genes (300):
SLC25A37 EPB42 KDM7A TRIM10 HEMGN WIPF1 RIOK3 GYPA XK ANK1 NCOA4 FYB1 SNRK SPTA1 TCP11L2 KLF13 RBM38 TAL1 MBNL1 EPB41 B2M PTPRC HLA-E OSBP2 TXNIP
RASA3 CYTH1 USP15 ITM2B ATP11B TRAK2 RNF166 PNRC1 PCGF5 TRIM58 SSH2 SMCHD1 IKZF1 BIN2 MCL1 PIM1 SPTB KLF2 RNF149 SORL1 BTG1 RASGRP2 SLFN14 ERMAP EVI2B
MXD1 AHSP FECH CASP8 DOCK8 GRAP2 ABCB10 FLI1 ADGRE5 SIAH2 ARHGAP45 MARCHF8 ETS1 TMEM154 MAX ADIPOR1 SUN2 CD3E R3HDM4 PTPRJ RORA PICALM KCNA3 NUDT4 WDR26
GPCPD1 PARP8 RHAG RASSF3 AKNA GYPC TRANK1 STK10 CD6 KAT2B P2RY8 RHCE ARRDC2 RESF1 CD247 TMBIM1 CTSS CCDC88C SLC12A6 CAST TLCD4 SLFN5 RBL2 BTN3A1 TGFBR2
IRF1 SMAP2 DOK2 ARHGEF1 STK17A TMC8 GPSM3 JUNB LCP2 MAP3K1 ADD3 TGFB1 MKRN1 ELF1 MGAT4A TC2N KEL MPP1 LPIN2 LYN TSPO2 STK4 BMP2K HBM YOD1
RASSF5 FGL2 MBNL3 FOXO3 CR1L GVINP1 RIPOR2 FBXO7 SLC4A1 ARHGAP30 AFF1 TBC1D10C PIK3IP1 FAXDC2 HSD17B11 OR2W3 MYO1F AKAP13 NIBAN1 LITAF EFHD2 MNDA UTRN NLRC5 KCNE3
FOSL2 RNF125 HACD4 LDLRAP1 TMCC2 CFLAR GYPB STOM CMPK1 CR1 LRRFIP1 RAN HBG2 TLR8 LRRK2 TMC6 LIME1 S1PR1 PCED1B FMNL1 TFRC PLCB2 STAT6 ARHGAP27 PRMT1
EHBP1L1 CDC42SE2 KLF5 SLC40A1 DPYD CCND3 CCT3 ITGAL CYLD LRP10 JAK2 TLR1 ADGRE3 TSC22D3 DAZAP2 NME1 NLRP1 EMB HCLS1 YWHAE PTPN18 SEMA4D ARRB2 GZMM CDKN2D
RGCC ITGB2 NATD1 EIF2AK1 TLN1 PROK2 SP1 APOL6 DEF6 INPP5D DOCK2 YPEL3 P2RY13 ZAP70 GMIP HMBS DOCK11 APBB1IP ALAS2 HBA1 EPOR GMPR SIRPB1 IL6R VNN2
GIMAP8 PIK3CD PBXIP1 NHSL2 CD5 BLVRB PHB1 HBB DAPP1 ZBTB7B ERFE NBEAL2 CCDC69 MARF1 CPOX ATM PPP3CC IL17RA CRYBG1 IL10RA TPI1 LIMD2 KDM2A HLA-B RIN3
HIPK1 ELF4 DPEP2 ZNF185 BANF1 CCT7 TUBB ERAP1 ADCY7 ITGA4 ABTB1 FGD3 CLEC7A TENT5C NFE2 ERN1 CYTH4 TLR4 SMIM5 TAGAP IL16 SP100 DCAF12 TPST2 CCDC88B
MIMS2 STAT5B SELPLG PIK3CG GRK6 ARHGAP25 FAM117A CD226 SNCA FAM53B STXBP2 PGAM1 KAT6A MPP7 SIPA1 CCT4 PIK3R1 JAK1 STX11 LILRA1 RGS10 BPGM TCF7 TUBB1 ABHD5
